Phenotype: detached podocyte
Species: Mus musculus
Database: Mouse Genome Informatics, Mammalian Phenotype annotations of single-gene genotypes
Description: detachment or loss of adhesion of podocyte foot processes from the glomerular basement membrane (GBM); as a consequence, denuded GBM areas at peripheral capillary loops can become foci for adhesions to parietal epithelial cells (glomerular synechiae) and crescent formation, and podocytes and podocyte-specific proteins may be found in the urine
Identifier: MP:0011869
Synonyms: detached podocyte foot processes; podocyte detachment; podocyte foot process detachment
Parent terms: is a abnormal podocyte adhesion; is a decreased cell adhesion

Genes whose perturbation gives this phenotype (1):
- Actn4 (actinin alpha 4): Actn4<tm1Mrpk>/Actn4<tm1Mrpk> PMID:17082197
